# acrofrontofacionasal dysostosis 1

Organism: Xenopus tropicalis
Source: Alliance of Genome Resources disease annotations
Evidence codes: IEA electronic annotation

An acrofrontofacionasal dysostosis that is characterized by intellectual disability, short stature, hypertelorism, broad notched nasal tip, cleft lip palate, postaxial camptobrachypolysyndactyly, fibular hypoplasia and anomalies of foot structure.

Associated genes (1):
- pigb (phosphatidylinositol glycan anchor biosynthesis class B): implicated via orthology, IEA based on PIGB (Hsa)

Identifier: DOID:0060226
Synonyms: acro fronto facio nasal dysostosis; acrofrontofacionasal dysostosis syndrome; AFFN dysostosis; cleft lip-palate with frontonasal dysostosis and postaxial polysyndactyly; polysyndactyly, postaxial, frontonasal dysostosis, and cleft lip-palate; Richieri-Costa-Colletto syndrome
Parent terms: is a acrofrontofacionasal dysostosis
